Biotin-Responsive Encephalopathy
Homo sapiens, Harmonizome dataset DisGeNET Gene-Disease Associations

Link: https://www.disgenet.org/browser/0/1/0/C0751780
Set type: disease
Association: gene-disease associations curated from genetic association studies
Measurement: genetic association by data aggregation from genome-wide association and other genetic association studies

Genes (17):
PRDM8, AFG3L2, EPM2A, LMNB2, NHLRC1, TSC1, SERPINI1, CERS1, CLN6, GOSR2, TBC1D24, NEU1, CHD2, KCNC1, PRNP, ATN1, SACS
